Set: LINC01197
Species: Homo sapiens
Database: Enrichr library lncHUB lncRNA Co-Expression
Set type: genes whose expression correlates most with the named gene across public RNA-seq samples
Resource: https://amp.pharm.mssm.edu/lnchub/

Genes (100):
- ABCC9 (ATP binding cassette subfamily C member 9)
- ADCY4 (adenylate cyclase 4)
- ADGRL4 (adhesion G protein-coupled receptor L4)
- ARHGEF15 (Rho guanine nucleotide exchange factor 15)
- ARHGEF17 (Rho guanine nucleotide exchange factor 17)
- ARL15 (ARF like GTPase 15)
- BCL6B (BCL6B transcription repressor)
- C11orf96 (chromosome 11 open reading frame 96)
- CBX7 (chromobox 7)
- CCL14 (C-C motif chemokine ligand 14)
- CCL15-CCL14 (CCL15-CCL14 readthrough (NMD candidate))
- CCM2L (CCM2 like scaffold protein)
- CD93 (CD93 molecule)
- CDH5 (cadherin 5)
- CLEC14A (C-type lectin domain containing 14A)
- COL4A1 (collagen type IV alpha 1 chain)
- CYYR1 (cysteine and tyrosine rich 1)
- DEPP1 (DEPP autophagy regulator 1)
- DIPK2B (divergent protein kinase domain 2B)
- DIXDC1 (DIX domain containing 1)
- DLL4 (delta like canonical Notch ligand 4)
- DYSF (dysferlin)
- EBF1 (EBF transcription factor 1)
- ECSCR (endothelial cell surface expressed chemotaxis and apoptosis regulator)
- EMCN (endomucin)
- ENG (endoglin)
- ESAM (endothelial cell adhesion molecule)
- EXOC3L1 (exocyst complex component 3 like 1)
- EXOC3L2 (exocyst complex component 3 like 2)
- FAM110D (family with sequence similarity 110 member D)
- FHL5 (four and a half LIM domains 5)
- FILIP1L (filamin A interacting protein 1 like)
- FLT1 (fms related receptor tyrosine kinase 1)
- FLT4 (fms related receptor tyrosine kinase 4)
- FZD4 (frizzled class receptor 4)
- GIMAP1 (GTPase, IMAP family member 1)
- GIMAP1-GIMAP5 (GIMAP1-GIMAP5 readthrough)
- GIMAP4 (GTPase, IMAP family member 4)
- GIMAP5 (GTPase, IMAP family member 5)
- GIMAP6 (GTPase, IMAP family member 6)
- GIMAP7 (GTPase, IMAP family member 7)
- GIMAP8 (GTPase, IMAP family member 8)
- GJA4 (gap junction protein alpha 4)
- GNG11 (G protein subunit gamma 11)
- GPR4 (G protein-coupled receptor 4)
- GUCY1B1 (guanylate cyclase 1 soluble subunit beta 1)
- HEYL (hes related family bHLH transcription factor with YRPW motif like)
- IGFBP7 (insulin like growth factor binding protein 7)
- INSR (insulin receptor)
- ITGA1 (integrin subunit alpha 1)
- JCAD (junctional cadherin 5 associated)
- KANK2 (KN motif and ankyrin repeat domains 2)
- KANK3 (KN motif and ankyrin repeat domains 3)
- KDR (kinase insert domain receptor)
- KLF9 (KLF transcription factor 9)
- LDB2 (LIM domain binding 2)
- LHFPL6 (LHFPL tetraspan subfamily member 6)
- LRRC32 (leucine rich repeat containing 32)
- LRRC70 (leucine rich repeat containing 70)
- MAP3K7CL (MAP3K7 C-terminal like)
- MEF2A (myocyte enhancer factor 2A)
- MEF2C (myocyte enhancer factor 2C)
- MMRN2 (multimerin 2)
- MYCT1 (MYC target 1)
- NGF (nerve growth factor)
- NOTCH4 (notch receptor 4)
- NR2F2 (nuclear receptor subfamily 2 group F member 2)
- NRIP2 (nuclear receptor interacting protein 2)
- NRP1 (neuropilin 1)
- PALM2AKAP2 (PALM2 and AKAP2 fusion)
- PCDH12 (protocadherin 12)
- PDGFD (platelet derived growth factor D)
- PDGFRB (platelet derived growth factor receptor beta)
- PEAR1 (platelet endothelial aggregation receptor 1)
- PECAM1 (platelet and endothelial cell adhesion molecule 1)
- PKD2 (polycystin 2, transient receptor potential cation channel)
- PLN (phospholamban)
- PLVAP (plasmalemma vesicle associated protein)
- PRKG1 (protein kinase cGMP-dependent 1)
- RAMP2 (receptor activity modifying protein 2)
- ROBO4 (roundabout guidance receptor 4)
- S1PR1 (sphingosine-1-phosphate receptor 1)
- SH2D3C (SH2 domain containing 3C)
- SMIM10 (small integral membrane protein 10)
- SNRK (SNF related kinase)
- STARD8 (StAR related lipid transfer domain containing 8)
- SYNPO (synaptopodin)
- TEK (TEK receptor tyrosine kinase)
- TGFBR2 (transforming growth factor beta receptor 2)
- TIE1 (tyrosine kinase with immunoglobulin like and EGF like domains 1)
- TM4SF18 (transmembrane 4 L six family member 18)
- TMEM204 (transmembrane protein 204)
- TMEM47 (transmembrane protein 47)
- TMEM88 (transmembrane protein 88)
- TNFSF12 (TNF superfamily member 12)
- TNS1 (tensin 1)
- TNS2 (tensin 2)
- USHBP1 (USH1 protein network component harmonin binding protein 1)
- VWF (von Willebrand factor)
- ZNF366 (zinc finger protein 366)
